MSpapapap
Caenorhabditis elegans, Alliance of Genome Resources curated wild-type expression

embryonic cell

Identifier: WBbt:0006622
Parent terms: is a apoptotic cell; is a embryonic cell

Genes expressed here (2):
- egl-18 (Putative transcription factor egl-18): (Nematoda Life Stage, in situ reporter) PMID:11532911
- elt-6 (Transcription factor elt-6): (Nematoda Life Stage, in situ reporter) PMID:11532911
